Organism: Bos taurus
Source: Gene Ontology annotations
Aspect: molecular function
Evidence codes: IBA biological aspect of ancestor; IEA electronic annotation; ISS sequence or structural similarity

Genes annotated directly (1):
- DGKA: enables, IEA; ISS; IBA

Genes annotated directly: enables, IEA; IBA (5):
- DGKK
- DGKE
- DGKI
- DGKG
- DGKQ

Genes annotated directly: enables, IEA (5):
DGKZ, AGK, DGKD, DGKH, DGKB

GO term: ATP-dependent diacylglycerol kinase activity
Catalysis of the reaction: a 1,2-diacyl-sn-glycerol + ATP = a 1,2-diacyl-sn-glycero-3-phosphate + ADP + H+.
Identifier: GO:0004143
Synonyms: diacylglycerol kinase activity (ATP)
Parent terms: is a lipid kinase activity; is a phosphotransferase activity, alcohol group as acceptor
